# blood serum

Organism: Homo sapiens
Source: Harmonizome dataset TISSUES Text-mining Tissue Protein Expression Evidence Scores
Set type: tissue
Association: protein-tissue associations from automated text-mining of biomedical literature
Measurement: association by text-mining

The cell-free portion of the blood from which the fibrinogen has been separated in the process of clotting. (BRENDA Tissue and Enzyme Source Ontology, BTO_0000133)

Genes (236):
ALB, CP, ALPP, ALPG, ALPL, CD79A, HP, HPR, LYZ, BCHE, GOT1, GOT2, INS, TF, CFP, MGAM, GGT1, CRP, ACP3, SOD2, APOB, TTR, HAL, LAP3, GPX1,
GPX5, LDHA, GPX4, FTL, FTH1, CAT, CTSD, GH1, GAST, PIK3C2A, B2M, NT5E, AFP, MB, GUSB, GSR, IL1B, CSN1S1, PTH, LNPEP, POMC, TNF, SERPINA6, LCAT, ACE,
SERPINA7, MDH2, APOA1, F2, G6PD, IGF1, IL6, MDH1, LTF, CTSS, GGT2P, ACHE, GPT, LDHC, GPT2, EBAG9, ADA, ABHD14A, HK1, CSH1, UROC1, CSH2, KLK3, XDH, LPA,
GATM, GOT1L1, LRRC4C, LPL, SEC11A, HBE1, ENO2, KNG1, NDUFAB1, CEL, PRL, SCAND3, PIGS, LEP, COG2, IDH2, POLR1G, NUDT16, CHIT1, TRH, ARL6IP5, CHPF, TIMP1, CD4, SOS1,
B4GALNT1, SHBG, CALCA, BGLAP, CXCL8, TG, TSPO, DNAH8, TYMP, GCG, RNASEH1, GSTA3, GSTA4, GSTA2, PNLIP, GSTA1, S100B, LALBA, GNRH1, ARSD, GYG2, ELANE, C4A, CTSB, ITGA2,
ARSL, NGF, SULT2A1, A2M, ICAM1, NAGLU, GSTM2, LDHAL6B, MMP3, ARSB, C3, SCX, GC, APOE, SERPINC1, GPI, G6PC1, RTP1, SAG, EXOSC5, BLOC1S4, MMP2, IFNA1, VEGFA, APOH,
HHAT, MIR137, PKNOX2, ENPP3, TARBP2, TIMP2, OTOS, PLG, IL16, RNASEH2A, FLCN, ENPP1, GLYR1, PPY, TCF12, TKT, AMBP, LDHAL6A, GLB1, MPO, CHRNA6, AMY2A, HAND2, IL25, FN1,
C1D, PYGL, IL10, PON3, MMP9, IFI30, CYP2R1, PKM, TXNL4B, ACOT13, IFNE, CSN2, ANO7L1, IL1A, COX6CP4, SORD, JPH4, AFF2, CST5, TGM4, MUSK, TDH, GLS, IL2, PLA2G2A,
DNASE2, PLA2G1B, KLK1, EDN1, HSPA4, PYGB, SERPINA1, PGM1, OVGP1, CCDC85B, PLA2G10, TGFB1, PYGM, SMOC1, TIMM13, ARSH, GBA2, SERPINA4, MSMO1, GHRL, GML, DECR1, APOA2, MMP1, TP53,
EDC3, FBXL20, PIGM, NPL, GLS2, VCAM1, FANCI, PREP, PROC, DIABLO, CAND2
